Organism: Gallus gallus
Source: Gene Ontology annotations
Aspect: molecular function
Evidence codes: IEA electronic annotation

Genes annotated directly (1):
- AASS (aminoadipate-semialdehyde synthase): enables, IEA

GO term: saccharopine dehydrogenase (NADP+, L-lysine-forming) activity
Catalysis of the reaction: L-saccharopine + H2O + NADP+ = 2-oxoglutarate + L-lysine + H+ + NADPH.
Identifier: GO:0047130
Parent terms: is a saccharopine dehydrogenase activity
